Gene list: neuron fate specification (GO:0048665)
Species: Danio rerio
Database: FishEnrichr library GO Biological Process GeneRIF
Set type: genes linked to the term through PubMed papers that mention both

Genes (12):
cbfb chd7 dlx3b evx1 evx2 foxi1 kremen1 lmx1ba lmx1bb rest runx3 sox10
